PMC8803621-mmc6.xlsx-Sup Fig5A Genes list-Genes With Following MEF2 Motifs Around Their TSS CTAWWWATA RSRFC4 Q2 MEF2 Q6 01 MEF2 03 MEF2 02 RSRFC4 Q2 From GSEA MEF2A
Homo sapiens, Enrichr library Rummagene transcription factors

Study: PMC8803621
Set type: gene sets mined from supplementary tables of open-access papers
Resource: https://rummagene.com/

Genes (624):
AAK1, AARSD1, ABLIM1, ABRA, ACTA1, ACTC1, ACTN3, ADAM11, ADAM23, ADAMTS12, ADAMTSL1, ADCY2, ADCY6, ADCYAP1, ADGRB3, ADGRD1, ADK, ADRA1A, AHNAK, AK8, AKAP1, AKR1B1, ALDOA, ALPK2, AMD1,
AMMECR1, AMPD1, ANGPT2, ANGPT4, ANKMY2, ANKRD23, AOC2, AP3M1, AQP1, ARAP2, ARHGAP26, ARHGAP36, ARHGEF15, ARHGEF37, ARHGEF38, ARL6IP5, ARMCX6, ARPP21, ARR3, ART3, ART5, ASB16, ASB4, ASIC2, ASPH,
ASPNAT, ATF3, ATL2, ATP1A2, ATP1B2, ATP2A3, ATP2B4, ATXN1, B3GLCT, B4GALT1, BAMBI, BCL9L, BMAL1, BNC2, BNIP3, BUB1B-PAK6, BZW2, CA7, CACNA2D3, CACNB1, CACNG3, CAMK1, CAPN3, CARNMT1, CARTPT,
CASK, CASQ1, CASQ2, CASZ1, CBLN4, CCDC91, CCN2, CD180, CD24, CD36, CDC42EP2, CDC42EP3, CDK8, CELA3A, CELA3B, CELF4, CFL2, CHN2, CIAO1, CKB, CKM, CKMT2, CLCN1, CLDN14, CLRN1,
CNMD, CNPY2, CNST, CNTLN, CNTN1, COL10A1, COL13A1, COL1A1, COL8A1, COLQ, CORO6, CPEB4, CPNE7, CPT1B, CREB1, CRTAP, CSDE1, CSRP3, CTAGE1, CTAGE15, CTAGE4, CTAGE6, CTAGE8, CTAGE9, CTBP2,
CTNND2, CUL3, CUX1, CYP26B1, CYP2E1, DALRD3, DBNDD2, DCAF17, DCTN1, DES, DGKI, DIRAS1, DKK2, DKK4, DLG2, DLL4, DMD, DMP1, DNAJA4, DPP10, DPYSL3, DRD3, DST, DTNB, DYRK1B,
DYRK2, DZIP1L, EEF1A2, EEF1AKMT1, EFHD1, EGR2, EIF5A, EIF5AL1, ELAVL4, ELK4, ELMO2, EMB, ENO3, EPC2, EPHA7, EPHX4, ERG, ESAM, ESR1, ESRRG, ETV1, EXTL1, EYA1, FAM117A, FAM81A,
FAP, FBXL22, FBXO11, FBXO40, FBXW11, FGB, FGF12, FGF13, FGF16, FGF4, FGF6, FILIP1, FITM1, FOS, FOXP1, FOXP2, FPGT-TNNI3K, FRMD4A, FXR1, GABARAPL2, GABRB2, GABRB3, GAL3ST3, GAN, GATA4,
GCG, GET4, GIT1, GNB4, GPBP1L1, GPC4, GPCPD1, GPER1, GPM6B, GPR153, GPR157, GPR27, GPR85, GRB14, GRIN2B, GRIN2D, GSC, GYG1, H1-1, H1-2, H1-6, H2AC4, H2AC8, H2BC1, HAO1,
HAPLN1, HAS2, HBEGF, HCFC1R1, HDAC4, HDAC7, HDAC9, HES1, HIBADH, HIPK1, HIPK3, HIVEP1, HJV, HLX, HOXA11, HOXA3, HOXB4, HOXB7, HOXC4, HOXD4, HPGD, HRC, HS3ST2, HS3ST5, HS6ST2,
HSPB1, HSPB3, IAPP, IFNB1, IGF1, IGSF21, IGSF9B, IKZF2, IKZF3, IL10, IL25, IL4, INPP4A, INPPL1, IRS1, ITGA10, ITGA7, ITGB1BP2, ITGB3BP, ITSN1, JAZF1, JCHAIN, JMJD1C, JUN, KBTBD8,
KCNA7, KCNJ2, KCNJ9, KCNN1, KCNQ5, KLB, KLF14, KLHDC8B, KLHL40, KLHL41, KPNA3, KRT222, KRT28, KRT77, KTN1, KY, LBX1, LGALSL, LHFPL1, LIF, LIX1, LMCD1, LOXL4, LPAR4, LRMDA,
LRRC2, LRRC20, LRRC39, LRRC8C, LRRTM1, LRRTM4, LSMEM2, LUC7L, LUZP1, LYN, LYPD1, LZTS2, MAB21L2, MACO1, MAFA, MAP2K5, MAT2A, MB, MBNL2, MBOAT2, MCU, MEF2C, MEOX2, METTL8, MFGE8,
MGAT3, MGST3, MIA2, MID1IP1, MID2, MIEF2, MITF, MLLT3, MORC4, MOSMO, MRPS23, MUSK, MYBPC2, MYF6, MYH2, MYH3, MYH4, MYH6, MYH8, MYL1, MYL2, MYL3, MYLK, MYO9A, MYOCD,
MYOG, MYOM2, MYOZ1, MYOZ2, NBEA, NCAN, NCOR1, NDP, NDRG2, NDUFAF3, NEDD4, NEIL3, NEK2, NELL2, NFAT5, NFATC1, NFIB, NFIL3, NIPBL, NLK, NME5, NNT, NOG, NPNT, NPTXR,
NR0B2, NR2F1, NR4A1, NREP, NRXN3, NTS, OGN, OPN3, OTUD7B, P2RX5, PABPC4, PACS1, PAK6, PALLD, PANK1, PATE1, PATZ1, PAX3, PCBP2, PCDH11X, PCDH11Y, PCDH9, PCDHB1, PCMTD1, PDE6D,
PDGFRA, PDLIM1, PDLIM5, PDZRN4, PER1, PHKA2, PHOSPHO1, PI15, PIK3R3, PITX2, PLAGL2, PLEKHA6, PLPP7, PLSCR4, PMEPA1, POFUT1, POU3F4, POU4F1, POU4F2, PPARGC1A, PPM1B, PPP1R16B, PPP1R3A, PPP1R3D, PPP2R2A,
PPP2R3A, PRDM1, PRKAA2, PRKAG1, PRRX1, PRX, PTCH1, PTCHD4, PTGES3L-AARSD1, PTGR3, PTPN1, PTPRF, PTPRO, PURA, PVALB, PYY, PYY3, RAB2A, RALY, RAP2B, RAP2C, RARA, RASD2, RASGEF1B, RASGRF1,
RASGRP2, RASGRP3, RBFOX1, RBMS3, RCOR1, REEP1, RERE, RETREG1, RFX3, RFX4, RGS3, RGS9BP, RHOB, RHOBTB1, RHOBTB3, RHOQ, RIMS2, RIPOR1, RNF145, RNF207, RPA3, RPP38, RRAD, RTBDN, RTL3,
RTL9, RUNDC1, S100A4, S1PR1, SCAI, SCN3A, SCN4B, SCUBE3, SDHC, SEMA7A, SGCD, SH3GLB2, SHANK2, SIK2, SIK3, SIPA1L1, SIX1, SIX3, SLAMF1, SLC12A5, SLC12A8, SLC16A13, SLC25A34, SLC25A4, SLC26A6,
SLC26A9, SLC29A2, SLC2A4, SLC30A1, SLC32A1, SLC44A1, SLC6A13, SLC7A1, SLC8A3, SLC9A5, SLCO2A1, SLCO3A1, SLITRK1, SLITRK4, SMAD3, SMARCA1, SMARCA2, SMIM8, SMPX, SMYD1, SNAP25, SNCAIP, SOX5, SOX9, SPACA9,
SPIB, SPTB, SSH3, SSPN, ST6GALNAC5, STAC, STAC3, STAG2, STAU1, STBD1, STC1, STOML2, STRADB, SUPT4H1, SV2A, SYNPO2L, SYTL2, TAF5L, TBPL1, TBR1, TCEA3, TEF, TFB2M, TGFB3, THAP12,
THBS2, THOC6, TIMP2, TLCD5, TLK2, TMEM117, TMEM127, TMEM182, TMEM255A, TMEM71, TNFRSF17, TNNC1, TNNC2, TNNI1, TNNI2, TNNI3, TNNI3K, TNNT2, TOB2, TP63, TPBG, TPM2, TPM3, TPP2, TRAK2,
TRDN, TRHR, TRIB2, TRIM33, TRIM55, TRIM63, TRIM8, TRMT10A, TRPM4, TRPS1, TSC1, TSC22D1, TSPAN13, TSPAN14, TSPEAR, TTC17, TTYH2, TUBA4A, TWIST1, TYRO3, UBXN10, UNC13D, USP13, USP2, USP47,
VCPKMT, VEZF1, VSIG1, VXN, WBP1L, WBP4, WFDC1, WIPI1, XIRP1, XK, YJEFN3, ZBTB18, ZC3H10, ZC3H11A, ZC3H11B, ZDHHC24, ZFAND5, ZFHX3, ZFPM2, ZHX2, ZIC4, ZNF143, ZNF362, ZNF385B
